copper ion transmembrane transporter activity
Caenorhabditis elegans, Gene Ontology annotations

Enables the transfer of copper (Cu) ions from one side of a membrane to the other.

Identifier: GO:0005375
Parent terms: is a transition metal ion transmembrane transporter activity
Aspect: molecular function
Evidence codes: IBA biological aspect of ancestor; IEA electronic annotation

Genes annotated directly: enables, IEA; IBA (9):
- chca-1 (Copper transport protein)
- F27C1.2 (Copper transport protein)
- F31E8.4 (Copper transport protein)
- F58G6.3 (Copper transport protein)
- F58G6.7 (Copper transport protein)
- K12C11.3 (Copper transport protein;Copper transporter)
- K12C11.6 (Copper transport protein)
- K12C11.7 (Copper transport protein)
- Y58A7A.1 (Copper transport protein)
